PFOCR Pathways 2023
Organism: Homo sapiens
Source: Enrichr
Each entry lists genes read from a pathway figure of a published paper.

JUN, CAT, PRX, FOS, YKT6 (PMC7343183 F8)
BAD, PLP2, PTEN, PDK1, MTOR (PMC8005514 F1)
INSR, PXN, PDPK1, EIF4EBP1, PTEN, IGF1, MTOR, IGF1R (PMC7139634 F6)
TLR2, CD86, CD163, CD80, CCR7, RACK1, TLR4 (PMC7138402 F5)
MPI, CDK4, MAK, CDK2, PTEN (PMC7261339 F1)
SENP8, IL6, IFNG, CUL2, CUL1, NEDD8, TLR4 (PMC3529810 F7)
APP, NLGN1, LRRTM3, ABO, BACE1 (PMC7492772 F3)
SMAD3, ARC, SMAD2, SMAD4, TAFAZZIN (PMC7452192 F5)
BMPR2, SMAD4, ID1, ENG, DLL4, TMEM100 (PMC7729316 F1)
SOX2, SHH, SMO, MYC, SUFU, PTCH1, GLI1 (PMC7140443 F1)
ARF4, ARF5, ARF3, GBF1, ARF1, ASAP1, ARL1, CAPS (PMC3245550 F2)
TRAF6, IRF3, DMRT1, TRAF3, TNF, TLR4 (PMC7840460 F7)
GSK3B, MAK, ATM, SIRT6, CFTR (PMC6909948 F4)
ABCA1, FAS, SCAP, ABCG1, LDLR (PMC7506081 F2)
NR4A2, HAS2, TGFBI, MMP9, DKK1, ZFPM2, RHOC, VMP1 (PMC8034476 F2)
RHEB, TSC2, ULK1, TSC1, FOXO3, CAMKK2 (PMC4216797 F3)
TLR2, TOLLIP, MAK, TLR9, TLR4 (PMC7911501 F1)
BDNF, IGF1, NGF, TREM2, C3 (PMC5732848 F1)
SMAD3, SMAD2, SMAD5, WNT10A, SMAD1, BMP7 (PMC8034539 F2)
LATS2, LATS1, TAFAZZIN, KEAP1, MST1, CUL3, FADD, MDM2 (PMC7834960 F4)
IRS1, TERT, PLP2, ITPR1, CACNA1H (PMC6944532 F3)
LEF1, IL2RA, BCL6, MTOR, RUNX3 (PMC7554785 F3)
RELA, AK1, BCL2, TRAF3, TRAF2, NLK, RELB (PMC7892472 F1)
CNTFR, CNTF, LIFR, GRB2, MTOR (PMC7568652 F4)
UGT2B15, GDF3, CLU, NANOG, ESR1, NODAL, ESR2 (PMC7306218 F4)
C5, IRS1, TCN1, IGF1, MTOR, C3 (PMC3640280 F5)
CYP2D6, CYP1A1, AHR, F2, CYP3A4, F3, F5 (PMC6310611 F2)
STAT1, STAT2, IRF3, IRF9, TYK2 (PMC114459 F1)
NOTCH3, NOTCH4, NOTCH1, NOTCH2, CS (PMC7520847 F3)
SMAD3, STAT3, KCNMA1, TGFBI, TGFBR1, JAK2 (PMC7068464 F7)
CAD, VHL, GLS, CD36, HIF1A, CAMKK2 (PMC7056924 F1)
CCS, COX17, ATP7B, SOD1, ATOX1 (PMC5548098 F1)
SET, LATS2, YAP1, LATS1, TF, TAFAZZIN, TRF, NF2 (PMC6917511 F2)
CYP27A1, CYP27B1, VDR, CYP24A1, CYP2R1, DHCR7 (PMC7826796 F1)
POMC, STAT3, MAK, AGRP, GHSR, JAK2 (PMC7279384 F2)
GPX4, RIPK3, NEK7, NLRP3, MLKL, RIPK1 (PMC7418434 F1)
APAF1, BAD, BCL2, BAX, BID (PMC7464402 F8)
CD86, GSK3B, APC, CXCR3, CD80, CD28, FOXP3, ICOS (PMC7485335 F2)
FGF8, FGF9, FGFR1, FGF10, FGF2 (PMC3926427 F4a)
MYD88, JAG1, PTEN, PDCD4, SMAD7, MTOR (PMC7412373 F4)
